# TADA3

Organism: Homo sapiens
Source: Harmonizome dataset NURSA Protein-Protein Interactions
Set type: interacting protein
Association: protein-protein associations by co-occurrence of proteins in complexes recovered using IP-MS
Measurement: protein complex by immuno-precipitation followed by mass spectrometry

transcriptional adaptor 3. DNA-binding transcriptional activator proteins increase the rate of transcription by interacting with the transcriptional machinery bound to the basal promoter in conjunction with adaptor proteins, possibly by acetylation and destabilization of nucleosomes. The protein encoded by this gene is a transcriptional activator adaptor and a component of the histone acetyl transferase (HAT) coactivator complex which plays a crucial role in chromatin modulation and cell cycle progression. Along with the other components of the complex, this protein links transcriptional activators bound to specific promoters, to histone acetylation and the transcriptional machinery. The protein is also involved in the stabilization and activation of the p53 tumor suppressor protein that plays a role in the cellular response to DNA damage. Alternate splicing results in multiple transcript variants of this gene. [provided by RefSeq, May 2013] (NCBI Entrez Gene Database, 10474)

Genes (1):
- ZZZ3 (zinc finger ZZ-type containing 3)

Link: http://www.ncbi.nlm.nih.gov/gene/10474
